rno04144 Endocytosis
Rattus norvegicus, miEAA, miRWalk Pathways mature

microRNAs (6):
rno-miR-1-3p rno-miR-133b-3p rno-miR-140-3p rno-miR-320-3p rno-miR-378a-3p rno-miR-494-3p
